dorsal/ventral axis specification
Danio rerio, Gene Ontology annotations

The establishment, maintenance and elaboration of the dorsal/ventral axis. The dorsal/ventral axis is defined by a line that runs orthogonal to both the anterior/posterior and left/right axes. The dorsal end is defined by the upper or back side of an organism. The ventral end is defined by the lower or front side of an organism.

Identifier: GO:0009950
Synonyms: dorsal-ventral axis specification; dorsoventral axis specification
Parent terms: is a axis specification; part of dorsal/ventral pattern formation
Aspect: biological process
Evidence codes: IDA direct assay; IEA electronic annotation; IEP expression pattern; IGI genetic interaction; IMP mutant phenotype

Genes annotated directly (14):
- wnt8a (wingless-type MMTV integration site family, member 8a): involved in, IMP PMID:18762581
- sox19b (SRY-box transcription factor 19b): acts upstream of or within, IMP PMID:21467072; IMP PMID:35145080
- yap1 (Yes1 associated transcriptional regulator): involved in, IMP PMID:23494967
- eif4a3 (eukaryotic translation initiation factor 4A3): acts upstream of or within, IMP PMID:33914867
- caprin2 (caprin family member 2): involved in, IMP PMID:18762581
- axin1 (axin 1): acts upstream of or within, IDA PMID:17681137 | involved in, IEA
- gsc (goosecoid): acts upstream of or within, IEP PMID:8104775
- ap2a1 (adaptor related protein complex 2 subunit alpha 1): acts upstream of or within, IMP PMID:22484487
- net1 (neuroepithelial cell transforming 1): acts upstream of or within, IMP PMID:27910850
- axin2 (axin 2 (conductin, axil)): acts upstream of or within, IGI with axin2, ZFIN:ZDB-GENO-181017-1 PMID:25335865 | involved in, IEA
- b4galt5 (beta-1,4-galactosyltransferase 5): acts upstream of or within, IMP PMID:16672343
- pou5f3 (POU domain, class 5, transcription factor 3): acts upstream of or within, IMP PMID:35145080
- adnpb (activity dependent neuroprotector homeobox b): acts upstream of or within, IMP PMID:32533114
- prr7 (proline rich 7 (synaptic)): acts upstream of or within, IMP PMID:29038508
